hsa-miR-16-5p
Homo sapiens, ENCORI (starBase), predicted sites supported by Argonaute CLIP-seq

Targets (2728):
A1CF AADAT AAGAB AAK1 AASDHPPT ABCB1 ABCB6 ABCB8 ABCC5 ABCF2 ABCF2-H2BK1 ABCF3 ABHD2 ABI2 ABL2 ABLIM1 AC004687.2 AC006030.1 AC007192.1 AC010422.8 AC018809.3 AC022384.1 AC026954.2 AC046185.1 AC068946.2
AC084337.2 AC092143.1 AC093884.1 AC104452.1 AC106886.5 AC116366.1 AC124312.1 AC132217.2 AC253536.7 ACAD9 ACBD5 ACD ACO1 ACOX1 ACP2 ACSL1 ACSL3 ACSL4 ACSS2 ACTR2 ACVR1B ACVR2A ACVR2B ADAM10 ADAMTS1
ADAMTS5 ADAMTS6 ADAR ADARB1 ADAT2 ADCY1 ADCY6 ADD1 ADGRG6 ADGRL1 ADGRL2 ADM ADNP2 ADRA2C ADRB2 ADSS2 AEBP2 AFAP1 AFF4 AFP AGA AGAP3 AGFG1 AGO1 AGO2
AGO4 AGPAT3 AGPAT5 AHCY AHNAK2 AJUBA AK4 AK9 AKAP11 AKAP12 AKAP13 AKIRIN1 AKT3 AL031708.1 AL096711.2 AL121758.1 AL136295.4 AL139300.1 AL163636.1 AL358472.7 AL365205.1 AL441992.2 ALB ALDH1A3 ALDH2
ALDH3B1 ALG3 ALKBH5 ALPK3 ALPP ALX4 ALYREF AMER1 AMIGO1 AMMECR1 AMMECR1L AMOT AMOTL1 AMOTL2 AMT ANAPC13 ANAPC5 ANGEL1 ANKFY1 ANKIB1 ANKRD11 ANKRD12 ANKRD13B ANKRD13D ANKRD17
ANKRD28 ANKRD33B ANKRD39 ANKRD40 ANKRD46 ANKRD50 ANKRD52 ANKS1A ANLN ANP32E ANXA11 AP000944.5 AP001931.2 AP1G1 AP1S1 AP1S2 AP1S3 AP2A1 AP2B1 AP3B1 AP3D1 AP3M1 AP5S1 APAF1 APC
APH1B API5 APLN APLP2 APMAP APOD APP AQP11 AR ARCN1 AREL1 ARFGAP2 ARFGEF1 ARFGEF2 ARFRP1 ARHGAP1 ARHGAP12 ARHGAP18 ARHGAP19 ARHGAP26 ARHGAP32 ARHGAP35 ARHGAP5 ARHGDIA ARHGEF12
ARHGEF9 ARIH1 ARK2N ARL1 ARL10 ARL2 ARL5A ARL5B ARL8B ARMC8 ARMCX1 ARMCX2 ARNT ARPP19 ARRDC4 ARSB ASAP1 ASB1 ASB13 ASCC3 ASH1L ASNSD1 ASPH ASPNAT ASXL1
ATAD5 ATF6 ATF7 ATG13 ATG14 ATG4A ATG9A ATIC ATL2 ATOX1 ATP11A ATP11C ATP13A2 ATP13A3 ATP1B1 ATP1B2 ATP2A2 ATP2B1 ATP2B4 ATP5MC3 ATP6V0B ATP6V0E2 ATP6V1B2 ATP6V1C1 ATP6V1F
ATP6V1G1 ATP7B ATP8A1 ATPAF1 ATXN1L ATXN2 ATXN7L3 ATXN7L3B AUP1 AURKAIP1 AVL9 AXIN2 B3GALT6 B3GAT3 B3GNT2 B4GALT1 B4GALT5 BACE1 BACE2 BACH1 BAG1 BAG3 BAG4 BAG5 BAHD1
BAIAP2 BAP1 BAZ2A BAZ2B BBC3 BCAP31 BCAS1 BCL2 BCL2L1 BCL2L11 BCL2L13 BCL2L2 BCL2L2-PABPN1 BCL7A BCL7B BCL9 BCL9L BDNF BET1L BGN BHLHE40 BICD1 BICDL1 BID BIN1
BIRC5 BLCAP BLMH BLOC1S5-TXNDC5 BLOC1S6 BOD1 BOLA3 BPNT2 BPTF BRD1 BRD4 BRI3 BRK1 BRMS1 BRPF3 BRWD1 BRWD3 BSDC1 BSG BTAF1 BTBD2 BTBD3 BTF3 BTF3L4 BTG2
BTLA BTRC BUB3 BX470111.1 BZW1 C11orf24 C11orf68 C12orf76 C15orf40 C18orf32 C1orf21 C1orf226 C1QB C1QTNF5 C2orf42 C2orf68 C4orf46 C5orf24 CA12 CA2 CA8 CAAP1 CAB39 CABYR CACNA1I
CACNA2D1 CACNA2D3 CACUL1 CALB2 CALM1 CALU CAMK2A CAMKK2 CAMKV CAMSAP1 CAMSAP2 CAMTA1 CAMTA2 CAND1 CANT1 CANX CAP1 CAP2 CAPRIN1 CAPZA2 CARD10 CARD19 CARM1 CARNMT1 CARS1
CASK CAST CAVIN1 CBFA2T3 CBFB CBL CBX2 CBX4 CBX5 CBX6 CC2D1B CCDC174 CCDC28A CCDC47 CCDC50 CCDC6 CCDC78 CCDC80 CCDC85C CCDC86 CCDC88A CCDC88C CCND1 CCND2 CCND3
CCNE1 CCNE2 CCNF CCNG1 CCNJ CCNT1 CCNT2 CCNYL1 CCSER1 CCT2 CCT7 CD109 CD151 CD164 CD274 CD2AP CD37 CD44 CD48 CD58 CD80 CD99L2 CDADC1 CDC14A CDC14B
CDC23 CDC25A CDC25B CDC27 CDC37 CDC37L1 CDC42 CDC42BPB CDC42EP2 CDC42SE2 CDCA4 CDCA5 CDCA7L CDH1 CDIPT CDK12 CDK17 CDK19 CDK4 CDK5R1 CDK6 CDKN1A CDKN2A CDON CDR2
CDS1 CDS2 CDV3 CEBPZOS CELF1 CELSR1 CEMIP2 CENPB CENPT CEP170 CEP170B CEP20 CEP350 CEP43 CEP55 CEP85 CERK CERS6 CFAP45 CFL2 CFLAR CGGBP1 CGN CHAC1 CHD1
CHD2 CHD6 CHD9 CHEK1 CHIC1 CHID1 CHM CHMP3 CHMP4B CHORDC1 CHP1 CHPF CHPT1 CHRM3 CHRNE CHST14 CHST3 CHUK CIAPIN1 CIBAR1 CISD2 CKAP4 CKAP5 CKB CLASP1
CLCN3 CLCN5 CLCN7 CLDN1 CLDN12 CLDN4 CLDN6 CLIP4 CLN8 CLOCK CLPB CLSTN1 CLTB CLTC CLU CLUH CMC4 CMIP CMPK1 CMTM4 CMTR1 CNBP CNKSR3 CNNM2 CNNM3
CNOT11 CNOT6 CNOT6L CNOT7 CNPPD1 CNPY3 CNTNAP1 COBLL1 COG3 COL12A1 COL1A1 COL1A2 COL4A1 COL6A2 COL8A1 COMMD9 COP1 COPA COPS7A COPS7B COPZ1 COQ6 COQ9 CORO1B COX10
COXFA4 CPD CPEB2 CPEB3 CPEB4 CPNE1 CPSF6 CPSF7 CRACR2B CRAMP1 CREB1 CREB3L1 CREBL2 CREBRF CREBZF CREG1 CRELD1 CRIM1 CRK CRKL CRTC3 CRYBG1 CSDE1 CSF1 CSRNP1
CSRNP2 CSTB CSTPP1 CTBP2 CTC1 CTDSP1 CTDSP2 CTDSPL CTH CTNNBIP1 CTNND1 CTSB CTSF CTTN CTTNBP2 CUL2 CUL3 CYB561 CYB561A3 CYBC1 CYBRD1 CYFIP1 CYFIP2 CYP1B1 CYP26B1
CYP27C1 CYP2S1 CYREN DACT2 DAG1 DAGLA DAPK1 DAPK3 DBI DBNL DCAF10 DCAF7 DCAF8 DCAKD DCBLD1 DCP1A DCP2 DCTN1 DCTN4 DCTN5 DCUN1D1 DCUN1D4 DDHD2 DDIT4 DDT
DDX17 DDX21 DDX3X DDX3Y DDX5 DDX52 DDX54 DDX6 DEDD DEF8 DENND11 DENND1B DENND4A DENND4B DENND6A DENR DEPDC1B DEPTOR DESI1 DGCR2 DGKA DGKD DGKE DHCR24 DHTKD1
DHX30 DHX33 DIAPH1 DICER1 DIP2A DIPK2A DIRAS1 DIXDC1 DKK3 DLC1 DLD DLG1 DLG3 DLL1 DLL4 DLST DMPK DMTF1 DMTN DNAJA1 DNAJA2 DNAJB4 DNAJC16 DNAJC24 DNAJC5
DNAJC9 DNM1L DOCK4 DOCK5 DOCK6 DOLPP1 DOT1L DPAGT1 DPP8 DPY19L4 DPYSL3 DRAM1 DSEL DSG2 DTD2 DTX2 DUS1L DUS4L-BCAP29 DUSP2 DUSP3 DUSP6 DVL1 DVL2 DVL3 DYNC1I1
DYNC1LI2 DYNLL2 DYNLT3 DYRK1A DYRK1B DYRK2 DZIP1 E2F3 E2F7 ECHDC3 EDA EDARADD EDC3 EDRF1 EEA1 EEFSEC EEIG1 EEIG2 EFCAB14 EFNA3 EFNB1 EFNB2 EFR3A EGLN2 EGLN3
EHBP1 EIF1AD EIF1AX EIF2AK2 EIF2B1 EIF2S3B EIF3A EIF4B EIF4E EIF4EBP2 EIF4G1 EIF4G3 EIF4H EIF5B EIF6 ELF4 ELK4 ELL ELL2 ELMO2 ELMOD1 ELOVL1 ELOVL5 ELOVL7 EMC4
EMC6 EMILIN3 EN2 ENAH ENC1 ENG ENPP4 ENSA ENTPD1 ENTPD4 ENTPD5 ENTPD6 ENTPD7 ENTR1 ENTREP3 EPB41L1 EPB41L4B EPB41L5 EPC1 EPHA7 EPM2AIP1 ERAP1 ERC1 ERF ERG28
ERGIC1 ERI1 ERLIN2 ERMP1 ERRFI1 ESPL1 ESR1 ESRP1 ESRRA ESRRG ESYT1 ETFRF1 ETNK1 ETS1 ETV1 ETV3 EVI5 EVL EXD3 EXOC1 EXOC2 EXOC7 EXOSC2 EXOSC9 EXT1
EXT2 EXTL3 EZH1 EZR FADS1 FADS2 FAF2 FAM107A FAM107B FAM110C FAM114A1 FAM133B FAM135A FAM168A FAM168B FAM193B FAM199X FAM219A FAM222B FAM234A FAM50A FAM78A FAM81A FAM89A FAM91A1
FANCI FARSA FASN FASTK FAT3 FAT4 FAXC FBLN1 FBXL18 FBXL20 FBXO10 FBXO21 FBXO3 FBXO33 FBXW11 FBXW7 FCF1 FDFT1 FECH FEM1C FERMT1 FERMT2 FGF2 FGF9 FGFR1
FGFR3 FGFR4 FHDC1 FHIP1A FHIP2A FHIP2B FHL1 FHL2 FIGNL2 FKBP10 FKBP1A FKBP1C FKBP5 FKBP9 FKRP FLCN FLNA FLNB FLOT2 FMNL3 FN3KRP FNBP1L FNDC3A FNDC3B FNIP1
FNIP2 FNTA FOCAD FOSL2 FOXD2 FOXF1 FOXG1 FOXK1 FOXK2 FOXO1 FOXO3 FOXP2 FOXP4 FRMD6 FRS2 FRY FRYL FSD1 FSTL1 FSTL4 FUBP1 FURIN FUT1 FUZ FXR1
FXR2 FYCO1 FYN FZD1 FZD4 FZD6 G2E3 G3BP1 G3BP2 G6PD GAA GABARAPL1 GABRA1 GAK GALC GALNT1 GALNT4 GALNT7 GAN GAPVD1 GAREM1 GAS2L3 GATA2 GATA4 GATAD2A
GATC GBA2 GBF1 GCC1 GCC2 GCH1 GCHFR GCLC GDA GDAP2 GDI2 GET4 GFAP GFPT1 GGA3 GID4 GID8 GIGYF1 GIMAP1-GIMAP5 GIMAP5 GIT1 GLCE GLIPR1 GLS GLT1D1
GLTP GLUD1 GMEB2 GMPR2 GNA12 GNAI3 GNAL GNAQ GNAS GNB1 GNG12 GNG7 GNL3L GNPNAT1 GNPTAB GNS GOLGA1 GOLGA2 GOLGA3 GOLGA4 GOLGA7 GOLIM4 GOLM2 GOLT1B GORASP1
GORASP2 GOSR1 GOT2 GPAM GPAT4 GPATCH8 GPBP1L1 GPC3 GPM6B GPR107 GPR137 GPR180 GPR21 GPR27 GPR63 GPRC5A GPX1 GRAMD2A GRAMD2B GRAMD4 GRB10 GRB2 GRIA2 GRIN1 GRK2
GRK3 GSE1 GSK3B GSTCD GTF2H1 GTF3C3 GTF3C4 GTF3C5 GTPBP1 GUF1 GYS1 H2AZ2 H2BC21 HACD3 HADH HAGHL HAPSTR1 HAS2 HAS3 HAUS3 HBP1 HDAC7 HDGF HEATR5A HECTD1
HECTD4 HEG1 HELLS HELZ HEXIM1 HEY1 HGH1 HGSNAT HHEX HIC1 HIC2 HID1 HINT1 HIPK2 HIPK3 HIRA HIVEP2 HK2 HLA-DQA1 HMBOX1 HMBS HMCES HMGA1 HMGA2 HMGB3
HMGN1 HNF4A HNRNPA0 HNRNPA1 HNRNPA2B1 HNRNPDL HOXA10 HOXA3 HOXC11 HOXC13 HOXC8 HOXD1 HPS3 HPS4 HRK HS6ST1 HSDL2 HSPA4L HSPA8 HSPB7 HSPG2 HTRA1 HYCC2 IAH1 IARS1
ICMT ID3 IER2 IFNAR1 IFNLR1 IFRD2 IGF1R IGF2 IGF2BP3 IGF2R IGHMBP2 IGSF3 IHH IKBKB IKZF2 IL10RB IL18BP IL1R1 IL2RB IL4R IL6R ILF3 ILRUN INCENP ING5
INO80B-WBP1 INPP1 INSR IP6K1 IPO4 IPO7 IPO8 IPO9 IPPK IQGAP1 IRAK1 IRAK1BP1 IRAK2 IRF1 IRF2BP1 IRF2BP2 IRF2BPL IRF4 IRS1 IRS2 IRS4 ISCA2 ISLR ISOC1 IST1
ITGA2 ITGB5 ITGB8 ITPR1 ITPRIPL2 ITSN2 IVD IVNS1ABP JADE1 JADE2 JAGN1 JAM3 JARID2 JCAD JOSD1 JPH1 JPT2 JUNB JUP KANK1 KARS1 KATNAL1 KATNB1 KAZN KBTBD2
KCMF1 KCNC2 KCNC4 KCNG3 KCNH2 KCNJ11 KCNK1 KCNK5 KCNN4 KCNT2 KCTD12 KCTD2 KCTD20 KCTD3 KCTD5 KCTD8 KDELR2 KDM6A KDR KDSR KIAA0319L KIAA0408 KIAA1671 KIF18B KIF1A
KIF1B KIF1C KIF21A KIF23 KIF2A KIF3B KIF5A KIF5B KITLG KLC1 KLC2 KLF10 KLF7 KLHDC10 KLHDC3 KLHL15 KLHL21 KLHL26 KLHL28 KMT2A KMT2C KMT2D KMT2E KPNA1 KPNA3
KPNA5 KPNA6 KPNB1 KRAS KXD1 L1CAM LAMB1 LAMC1 LAMP1 LAMP2 LAMP3 LAMTOR3 LAMTOR4 LANCL1 LAPTM4A LAPTM5 LARGE2 LARP1 LARP1B LARP4B LATS1 LATS2 LCOR LCORL LCP1
LDB3 LDOC1 LFNG LIMD1 LIMS1 LIN28B LIPH LITAF LLGL2 LMAN1 LMAN2 LMAN2L LMBR1L LMNA LMOD1 LOXL2 LPIN2 LRATD2 LRCH3 LRCH4 LRIF1 LRIG1 LRIG2 LRP6 LRPAP1
LRPPRC LRRC1 LRRC14 LRRC3 LRRC32 LRRC47 LRRC57 LRRC58 LRRC61 LRRFIP2 LRRTM2 LRSAM1 LSM11 LSM14B LSM7 LSS LTAP1 LTBP1 LTBP3 LTBP4 LUC7L3 LURAP1L LUZP1 LY6E LY9
LYPD5 LYPLA2 M6PR MACC1 MACO1 MADD MAFG MAFK MAGI1 MAMDC2 MAMSTR MAN2A2 MANBAL MAP1A MAP1B MAP1S MAP2K1 MAP2K2 MAP2K3 MAP2K7 MAP3K2 MAP3K21 MAP3K4 MAP3K7 MAP3K9
MAP4 MAP7 MAPK1 MAPK11 MAPK14 MAPK3 MAPK8 MAPK9 MAPKAPK3 MAPKAPK5 MAPRE1 MAPRE2 MATCAP2 MAU2 MBNL1 MBNL2 MBP MBTPS2 MCF2L MCFD2 MCM2 MCRIP2 MCU MDN1 MECOM
MECP2 MED1 MED11 MED13 MED15 MED21 MED22 MED26 MEF2D MEPCE METTL16 MEX3C MFAP3 MFHAS1 MFRP MGAT4A MGRN1 MGST1 MIA-RAB4B MIB1 MICALL1 MICU1 MIDEAS MIDN MIEF2
MIER2 MIER3 MIGA1 MINK1 MKNK1 MKX MLEC MLLT1 MLLT6 MLPH MLXIP MMACHC MMD MME MMP16 MMP3 MMS19 MN1 MNMIP1 MNT MOB3A MOB3B MOB4 MON1B MON2
MORF4L1 MOSMO MOV10 MPC1 MPP2 MPP7 MPRIP MPZL1 MPZL3 MRGBP MRPL11 MRPL14 MRPL19 MRPL35 MRPL37 MRPL4 MRPL50 MRPS16 MRPS18A MRPS2 MRPS23 MRRF MSL1 MSN MT1E
MT2A MTAP MTARC1 MTCL1 MTFR1L MTHFR MTMR1 MTMR3 MTMR4 MTMR9 MTPAP MTPN MTR MTRR MTSS2 MTURN MXD3 MYADM MYB MYBL1 MYCBP2 MYEF2 MYH10 MYL6 MYLK
MYO18A MYO1B MYO1C MYO1G MYO5A MYO5B MYT1L MZB1 N4BP1 NAA15 NAA25 NAA30 NAA40 NAA60 NABP1 NACC1 NACC2 NAE1 NAPG NARF NARS1 NAT10 NAV1 NBEA NBN
NBR1 NCAM1 NCAPD2 NCAPG NCBP2AS2 NCKIPSD NCOA4 NCOR2 NCS1 NDRG4 NDST1 NEBL NECAP1 NECTIN1 NECTIN2 NEDD4L NEMP1 NEO1 NEURL4 NF1 NF2 NFAT5 NFATC3 NFE2L1 NFIB
NFIC NFIX NFKB1 NFS1 NFYC NGLY1 NHERF2 NHLRC2 NHLRC3 NHSL1 NHSL3 NID1 NIN NIPA1 NISCH NKAP NKX3-1 NLRX1 NMD3 NMNAT2 NMT1 NNT NOB1 NOC2L NOL4L
NOTCH2 NPAT NPEPPS NPLOC4 NPM1 NPR3 NPRL3 NR2C2 NR2F6 NR4A1 NRARP NRBP1 NRBP2 NRN1 NRP2 NRXN3 NSD1 NSD2 NSMCE3 NSMF NT5C2 NTN1 NTRK2 NUAK1 NUAK2
NUCKS1 NUDCD3 NUDT21 NUFIP2 NUP133 NUP160 NUP188 NUP210 NUP50 NUP58 NUP62 NUP98 NXPH1 NYNRIN OAF OAS3 OBSCN OCRL ODC1 OGA OGFR OGT OIP5 OLR1 OMG
ONECUT2 ORAI2 ORMDL3 OSBPL3 OSTM1 OTUB1 OTUD4 OTX1 OXA1L OXSM OXSR1 P3H2 PABIR1 PABIR2 PABPC4L PABPN1 PAFAH1B1 PAFAH1B2 PAFAH2 PAG1 PAGR1 PAICS PAK2 PALD1 PALM2AKAP2
PALS1 PAM PAN3 PANK1 PANK2 PANX1 PAPOLG PAPPA PAQR3 PAQR4 PARD6B PARD6G PARM1 PARP12 PAWR PAX9 PAXIP1 PBDC1 PC PCDH1 PCDHA1 PCDHA10 PCDHA11 PCDHA12 PCDHA13
PCDHA2 PCDHA3 PCDHA4 PCDHA5 PCDHA6 PCDHA7 PCDHA8 PCDHA9 PCDHAC1 PCDHAC2 PCGF5 PCID2 PCMT1 PCNP PCNX1 PCSK6 PCTP PCYT1A PDAP1 PDCD11 PDCD4 PDCL PDE3B PDE4A PDE4D
PDGFA PDIA6 PDIK1L PDK1 PDK2 PDK4 PDLIM5 PDP1 PDPK1 PDPR PDRG1 PDXDC1 PDZD8 PEAK1 PECAM1 PEDS1 PEDS1-UBE2V1 PEG10 PELP1 PER1 PERP PEX10 PEX12 PEX13 PEX19
PEX26 PEX5 PFKFB3 PFKFB4 PFKL PFKM PGAM5 PGAP3 PGAP6 PGD PGS1 PHACTR1 PHACTR2 PHAF1 PHB1 PHC2 PHC3 PHF19 PHF20 PHF3 PHIP PHKA1 PHLDA3 PHLPP2 PHYHIP
PI4K2B PI4KB PIAS1 PIAS2 PIEZO1 PIGB PIGQ PIK3C2A PIK3C2B PIK3CB PIK3R1 PIK3R2 PIKFYVE PIM1 PIM2 PIM3 PIP4K2C PIP4P1 PIP5K1A PIP5K1C PISD PITPNA PITPNM3 PKD1 PKDCC
PKN2 PLA2G12A PLA2G15 PLAG1 PLAGL1 PLBD2 PLD1 PLEC PLEKHA1 PLEKHA3 PLEKHA5 PLEKHB2 PLEKHG3 PLEKHG4 PLEKHH1 PLPP1 PLPP2 PLPP3 PLPP6 PLPPR2 PLRG1 PLSCR4 PLXNA1 PLXNA2 PLXNB2
PLXNC1 PLXND1 PMEPA1 PMP22 PMPCB PNISR PNP PNPLA6 PNPO PNRC2 POC1B-GALNT4 POF1B POLD3 POLDIP3 POLR1A POLR1D POLR1F POLR2D POLR3D POLR3F POM121 POM121C PON2 POPDC1 POU2F1
POU3F2 PPARA PPARGC1A PPARGC1B PPFIA3 PPIF PPIG PPIH PPIL1 PPIL2 PPIL4 PPM1A PPM1D PPM1E PPM1F PPM1H PPM1K PPP1CA PPP1R12A PPP1R12B PPP1R12C PPP1R16B PPP1R2 PPP1R26 PPP1R3B
PPP1R9B PPP2R1A PPP2R1B PPP2R2D PPP2R5C PPP3CB PPP3R1 PPP6C PPP6R3 PPRC1 PPT1 PPTC7 PRDM4 PRELID3B PRKAA1 PRKAA2 PRKAB2 PRKACA PRKAG2 PRKAR1A PRKAR2A PRKCD PRKCI PRLR PRMT2IP
PROM2 PROX1 PRPS2 PRR11 PRR13 PRRC2C PRTG PRUNE1 PSAP PSAT1 PSKH1 PSMB5 PSMD7 PSMD9 PSME3 PTBP1 PTBP2 PTBP3 PTCD3 PTCH1 PTDSS1 PTGFRN PTGR3 PTK2B PTK7
PTPA PTPN1 PTPN12 PTPN3 PTPN4 PTPRD PTPRF PTPRJ PTPRN PURA PVR PWWP2B PXDN PXDNL PXN PYCR2 PYGO2 PYM1 QARS1 QKI QPRT QSER1 QSOX1 QSOX2 QTRT2
RAB10 RAB11FIP1 RAB11FIP2 RAB11FIP3 RAB11FIP5 RAB12 RAB1A RAB1B RAB23 RAB3B RAB40B RAB40C RAB4B RAB4B-EGLN2 RAB6B RAB8A RAB8B RAB9A RABGAP1 RACGAP1 RAD23A RAD23B RAD50 RAD9A RAF1
RAI1 RAI14 RALGAPB RAMAC RAN RANBP10 RANBP3 RANGAP1 RAP2C RAPGEF1 RAPGEF2 RAPGEFL1 RAPH1 RARB RARG RARS1 RASEF RASGEF1B RASSF5 RASSF8 RBBP6 RBFOX2 RBL1 RBM12 RBM15
RBM20 RBM23 RBM24 RBM25 RBM33 RBM4B RBM7 RBMS1 RBMS2 RBPJ RBSN RCE1 RCOR1 RECK REEP1 REEP3 RELN RELT RET RETREG2 REV3L RFK RFWD3 RGL1 RGMA
RGMB RGP1 RGS2 RGS3 RGS5 RHBDL1 RHEB RHOBTB2 RHOBTB3 RHOF RHOG RHOT2 RHPN1 RHPN2 RIC1 RIC8A RIC8B RICTOR RIF1 RIMKLB RIMOC1 RIMS3 RLIM RMDN3 RMP64
RNASE4 RNF10 RNF111 RNF114 RNF122 RNF125 RNF138 RNF139 RNF144B RNF149 RNF152 RNF166 RNF168 RNF213 RNF216 RNF217 RNF24 RNF38 RNF41 RNF43 RNF44 RNF8 RNH1 RNMT RNPS1
ROBO2 ROCK2 RORA RORB RPIA RPL14 RPL17-C18orf32 RPL28 RPLP0 RPP25 RPRD1B RPRD2 RPS6KA3 RPS6KA4 RPS6KB1 RPTOR RRAGA RRAGC RRAGD RRAS2 RREB1 RRP1B RSBN1 RSF1 RTCB
RTF1 RTF2 RTL10 RTL8C RTN3 RTN4 RUBCNL RUNX1T1 RUSF1 RYBP SACM1L SALL1 SAMD10 SAMD4A SAMD8 SARAF SAT1 SATB2 SAV1 SBF1 SBNO1 SBNO2 SCAI SCAMP1 SCAMP4
SCAMP5 SCAP SCARB1 SCD SCN2A SCN2B SCOC SCRN1 SDC4 SDHAF2 SEC14L1 SEC22C SEC24A SEC61A1 SEH1L SEL1L SELENOI SELENON SELENOS SEMA3B SEMA6B SEMA6D SEMA7A SENP2 SENP5
SEPTIN11 SEPTIN2 SEPTIN3 SERF2 SERP1 SERPINB2 SESN1 SESN2 SESN3 SESTD1 SETD1B SETD3 SETD5 SETD7 SF3A1 SF3A2 SF3A3 SFT2D3 SFXN1 SFXN2 SGCA SGK1 SGMS2 SH2B3 SH2D3C
SH3BGRL2 SH3BP4 SH3BP5L SH3PXD2A SH3PXD2B SHC2 SHC3 SHISA5 SHMT1 SHOC2 SHPRH SHROOM3 SIAH1 SIDT1 SIK1 SIK2 SINHCAF SIPA1L2 SIRPA SIX4 SKI SKIL SLAMF7 SLC10A7 SLC11A2
SLC12A2 SLC15A4 SLC16A1 SLC16A6 SLC17A5 SLC19A2 SLC1A2 SLC1A5 SLC20A2 SLC22A15 SLC22A17 SLC22A23 SLC25A22 SLC25A23 SLC25A36 SLC25A37 SLC25A38 SLC25A39 SLC29A2 SLC2A3 SLC2A4 SLC2A8 SLC30A10 SLC30A4 SLC31A2
SLC35A4 SLC35B2 SLC35E1 SLC35F5 SLC35G1 SLC36A1 SLC38A1 SLC38A12 SLC38A4 SLC38A9 SLC39A1 SLC39A10 SLC39A14 SLC39A9 SLC41A2 SLC41A3 SLC44A1 SLC44A2 SLC45A3 SLC46A1 SLC46A3 SLC47A1 SLC4A7 SLC5A3 SLC5A6
SLC60A1 SLC66A1 SLC66A2 SLC68A1 SLC6A11 SLC6A15 SLC6A8 SLC6A9 SLC71A2 SLC7A1 SLC7A2 SLC7A5 SLC7A6 SLC9A1 SLC9A6 SLC9A8 SLF2 SLIT2 SMAD2 SMAD3 SMAD4 SMAD5 SMAD7 SMAP1 SMARCA1
SMARCD2 SMG5 SMIM13 SMPD1 SMURF1 SMURF2 SMYD4 SMYD5 SNAP23 SNAP47 SNCG SNN SNRK SNRPA1 SNRPB2 SNRPC SNRPN SNTB2 SNURF SNX1 SNX11 SNX16 SNX17 SNX9 SOCS5
SOCS6 SOD2 SON SORBS2 SORT1 SOS2 SOWAHC SOX13 SOX5 SOX6 SP1 SP2 SPARC SPATA2 SPCS3 SPECC1L SPEN SPINT2 SPOP SPOUT1 SPPL2B SPRED1 SPRTN SPRY4 SPRYD3
SPTAN1 SPTBN1 SPTBN2 SPTLC1 SPTY2D1 SQSTM1 SRCAP SREBF2 SREK1 SRGAP1 SRP68 SRP72 SRPK1 SRPRA SRPRB SRPX SRRM1 SRRM4 SRSF1 SRSF11 SRSF2 SRSF5 SRSF9 SRXN1 SSH2
SSH3 SSR1 SSRP1 SSU72 ST3GAL1 ST3GAL4 ST6GAL1 STAM2 STARD13 STARD7 STAT3 STAT5A STEAP3 STIP1 STK10 STK17A STK33 STK35 STK38 STK38L STK40 STMN2 STMND1 STRADA STRN4
STX16 STX17 STX1A STX3 STX4 STX6 STXBP1 STXBP3 STXBP5 STYX SUCO SUGT1 SULT4A1 SUMO3 SUN1 SUPT16H SURF4 SUSD6 SUZ12 SVEP1 SVIL SVIP SYDE1 SYDE2 SYNJ1
SYNPO SYNRG SYPL1 SYS1 SYT14 TAB3 TACC1 TACO1 TADA2B TAF7 TAF8 TAF9B TANC2 TAOK1 TAOK2 TARBP1 TARBP2 TARS2 TATDN2 TBC1D10B TBC1D13 TBC1D14 TBC1D16 TBC1D20 TBC1D24
TBC1D2B TBC1D31 TBC1D7 TBC1D8 TBC1D9 TBCC TBCCD1 TBCEL TBL1X TBL1XR1 TBP TBPL1 TBX2 TBX3 TCAIM TCAP TCF3 TCF4 TCP1 TCTN1 TEAD1 TECPR2 TELO2 TENM2 TEPSIN
TET3 TFAP2A TFAP2C TFAP4 TFCP2 TFG TFPI2 TFRC TGFBR3 TGFBRAP1 TGIF2 TGOLN2 THAP6 THBS1 THEM6 THEMIS2 THRB THSD4 THUMPD1 THY1 TICRR TIGAR TIMM10B TIMP2 TK2
TLE4 TLK1 TLL1 TM4SF1 TM7SF3 TMBIM1 TMBIM6 TMCC1 TMED10 TMED8 TMED9 TMEM100 TMEM109 TMEM121B TMEM123 TMEM126A TMEM127 TMEM130 TMEM135 TMEM138 TMEM154 TMEM161A TMEM161B TMEM167A TMEM167B
TMEM168 TMEM178B TMEM181 TMEM183A TMEM184A TMEM184B TMEM219 TMEM229B TMEM245 TMEM250 TMEM255A TMEM258 TMEM259 TMEM268 TMEM33 TMEM41A TMEM41B TMEM43 TMEM45B TMEM63B TMEM70 TMEM87A TMEM87B TMPPE TMTC4
TNFAIP1 TNFAIP3 TNFRSF10B TNFRSF1A TNFSF9 TNIK TNIP2 TNKS TNPO1 TNRC6A TNRC6B TNS1 TOB2 TOLLIP TOM1L2 TOMM20 TOMM34 TOMM6 TOP3A TOR3A TOR4A TP53BP2 TP53INP1 TP53INP2 TPM1
TPM2 TPM3 TPPP3 TPRG1L TPT1 TRABD2B TRAF4 TRAK1 TRAM1 TRAM2 TRANK1 TRAPPC10 TRAPPC2B TRAPPC4 TRIB1 TRIM11 TRIM16 TRIM35 TRIM37 TRIM44 TRIM66 TRIP10 TRIP11 TRMT112 TRMU
TRPC4AP TSC1 TSC22D1 TSC22D2 TSC22D3 TSEN15 TSPAN17 TSPAN3 TSPAN5 TSPYL2 TSPYL4 TSR3 TTC17 TTC23 TTC38 TTC39C TTL TTN TTPAL TUBA1A TUBB3 TUFT1 TULP3 TUSC3 TXLNA
TXLNG TXN2 TXNDC5 TXNIP TYRO3 U2SURP UAP1L1 UBA6 UBAP1 UBE2A UBE2B UBE2D3 UBE2E1 UBE2H UBE2I UBE2K UBE2O UBE2Q1 UBE2Q2 UBE2QL1 UBE2R2 UBE2V1 UBE2W UBE2Z UBE3B
UBE3C UBE4A UBE4B UBFD1 UBL3 UBL4A UBN1 UBN2 UBR3 UCP2 UFC1 UFL1 UGT8 UHMK1 UHRF2 UNC119B UNC13A UNC5B UNG UNKL UPF1 UQCR11 UQCRC2 URGCP UROS
USP12 USP13 USP14 USP15 USP19 USP22 USP24 USP25 USP3 USP31 USP32 USP36 USP38 USP42 USP44 USP53 USP6NL USP7 USP9X UTP25 UTRN UTY VAMP1 VAMP7 VAMP8
VANGL1 VANGL2 VAPB VASP VAT1 VCL VDAC1 VDAC3 VEGFA VEGFB VEZT VMA12 VMA21 VPS13A VPS26C VPS33B VPS36 VPS37B VPS37C VPS4A VPS50 VPS51 VSIG10 VTA1 VTCN1
VTI1A VTI1B WAPL WARS2 WASF2 WASHC4 WASL WBP1 WBP11 WBP1L WBP2 WDCP WDR20 WDR33 WDR37 WDR4 WDR43 WDR47 WDR75 WDR82 WDR83OS WDTC1 WEE1 WIPF1 WIPI2
WNK3 WNT10B WNT3A WNT5B WSB1 WWP1 WWP2 XIAP XIRP2 XPC XPNPEP3 XPO5 XPO6 XPO7 XPOT XPR1 XRCC2 XRCC5 XRN1 YAP1 YIF1B YIPF4 YIPF6 YME1L1 YOD1
YRDC YTHDC1 YTHDF1 YWHAE YWHAG YWHAH YWHAQ ZBED6 ZBTB10 ZBTB11 ZBTB16 ZBTB20 ZBTB33 ZBTB34 ZBTB37 ZBTB39 ZBTB43 ZBTB44 ZBTB46 ZBTB47 ZBTB5 ZBTB7B ZC3H11A ZC3H12C ZC3HAV1L
ZCCHC14 ZCCHC2 ZCCHC24 ZCCHC3 ZCCHC4 ZDHHC16 ZDHHC17 ZDHHC18 ZDHHC22 ZDHHC23 ZDHHC24 ZDHHC9 ZER1 ZFAND3 ZFAND5 ZFHX2 ZFHX3 ZFHX4 ZFP1 ZFP28 ZFYVE1 ZFYVE26 ZHX1 ZIC5 ZKSCAN1
ZKSCAN2 ZKSCAN8 ZMAT3 ZMYM2 ZMYND11 ZMYND8 ZNF106 ZNF117 ZNF134 ZNF148 ZNF202 ZNF212 ZNF217 ZNF264 ZNF267 ZNF275 ZNF280D ZNF286A ZNF326 ZNF33B ZNF346 ZNF362 ZNF367 ZNF397 ZNF436
ZNF445 ZNF501 ZNF503 ZNF512B ZNF518A ZNF532 ZNF592 ZNF609 ZNF622 ZNF623 ZNF627 ZNF652 ZNF664 ZNF678 ZNF701 ZNF704 ZNF771 ZNF91 ZNHIT6 ZNRF1 ZNRF2 ZNRF3 ZRANB1 ZSCAN22 ZSCAN25
ZSCAN9 ZSWIM3 ZYX
